Organism: Homo sapiens
Source: Harmonizome dataset PFOCR Pathway Figure Associations 2024
Set type: pathway
Association: protein-pathway associations extracted from figures in published literature
Measurement: association by literature curation

Genes (24):
- APAF1 (apoptotic peptidase activating factor 1)
- BAX (BCL2 associated X, apoptosis regulator)
- CD80 (CD80 molecule)
- CDC42 (cell division cycle 42)
- CDH1 (cadherin 1)
- CDH2 (cadherin 2)
- CDK1 (cyclin dependent kinase 1)
- CDK2 (cyclin dependent kinase 2)
- CDK4 (cyclin dependent kinase 4)
- CREB1 (cAMP responsive element binding protein 1)
- FADD (Fas associated via death domain)
- IL13 (interleukin 13)
- IRF4 (interferon regulatory factor 4)
- MTOR (mechanistic target of rapamycin kinase)
- SMAD2 (SMAD family member 2)
- SMAD3 (SMAD family member 3)
- SMAD4 (SMAD family member 4)
- STAT1 (signal transducer and activator of transcription 1)
- STAT2 (signal transducer and activator of transcription 2)
- STAT3 (signal transducer and activator of transcription 3)
- STAT6 (signal transducer and activator of transcription 6)
- TNF (tumor necrosis factor)
- TRADD (TNFRSF1A associated via death domain)
- XIAP (X-linked inhibitor of apoptosis)

Gene set: PMC11280308__F3
Mechanisms of action of the A (Pathway Figure Optical Character Recognition, )
Study: PMC11280308
Link: https://pfocr.wikipathways.org/figures/PMC11280308__F3.html
